Organism: Arabidopsis thaliana
Source: Plant Cistrome DAP-seq (O'Malley et al. 2016)
Assay: DAP-seq on native, methylated leaf genomic DNA
Peaks: 5744
Target rule: peak summit from 1,000 bp upstream to 200 bp downstream of the gene start

Genes with a peak near their start (1762):
AT5G48710, AT1G80320, AT4G21250, NAC057, AT2G29520, AT3G11770, AT3G24850, AT1G46840, AT5G60750, AT1G36922, FAP3, CLE25, HEMA2, AT1G72720, FLA12, TBL13, AT5G09770, AT1G78990, AT2G42930, AT5G25930, AT2G31335, ALMT6, AT1G24220, AT2G37800, AT3G19310,
AT5G41110, HL, AT3G50695, GSTU23, AT1G61710, AT3G56510, AT5G05250, PUR7, AT3G58330, AT1G05060, AT1G12855, ATOEP16-4, PA200, AT3G03060, CYP86C3, AT3G62010, PPC3, AT5G47030, GSTU25, AT2G33620, ABCB3, AT1G20240, CRL, HBT, AT1G06980,
AT3G50910, AT3G60328, AT1G27690, AT4G13100, SAC52, AT5G18160, AT2G23270, AGL103, AT5G09570, AT3G44760, DG1, AT1G79480, ARI9, CRF5, AT4G13266, AT3G10680, GulLO7, UGT75B1, AT4G22592, DRT112, AT5G51110, AT5G14011, AT3G18170, ROPGEF8, SEC15A,
AT5G48210, WIH3, AT1G55840, PHB5, AT3G23420, AT3G49051, CYP96A14P, AT1G32250, U1-70K, AT2G05330, AT1G26200, AT5G56350, AT3G04640, AT2G31725, GSTF4, AT1G78520, RR20, AT3G22440, AT5G09560, GSTZ2, ABCB4, HDH, BAG2, AT4G26170, PTR5,
AT4G23510, AT5G46460, AT4G28815, AT1G10220, AT4G37710, AT4G35980, CYCD7;1, BG3, AT2G37660, IREG1, CPK31, DIN9, AT3G55080, AT1G18060, SPS3F, AT3G60050, AT1G48220, AT3G14780, AT5G44300, ATG2, AT5G03450, AT4G25070, CPK18, AT1G56150, AT1G62170,
AT1G24095, AT3G05746, PRA7, AT1G65170, RNR2A, AT2G33855, AT3G50290, AT4G32080, AT3G46800, U6-29, AT1G73040, AT1G23040, AT1G72620, HT1, AT5G41120, PBL1, CFM3A, AT2G29800, AT1G04000, MEE44, AT4G16920, TH1, AT1G19390, ALAAT2, AT4G11580,
AT4G03450, AT2G43280, AT4G00300, ATLIG4, AT1G51970, AT3G61035, AT1G24420, EXPA12, EDA36, AT2G23834, CYP96A1, AT5G67640, AT1G50870, AT2G36930, TRM6, AT3G46690, AT4G00290, AT3G04050, CCL, OTP86, MIR156h, AT5G01320, AT4G31460, AT1G76360, AT3G25233,
RHS6, AT5G43390, AT1G58122, AT3G01961, AT3G20655, AT4G03370, AT3G45390, AT5G25340, AT5G58610, AT5G67540, AT5G53960, AT3G48390, AT2G38410, HDA2, AT1G78940, TIM44-1, AT4G22485, AT4G17900, AT2G18330, AT5G28690, NAC077, AT5G22620, AT2G20360, ABCA7, BGLU46,
AT4G19580, AT5G01030, AT3G09550, BLH11, AT4G12545, AT4G11590, AT5G15853, GSNAP, AT1G14270, AT2G05420, AT5G13340, CAX4, AT4G17990, AT3G10986, AT5G40300, RPS14, AT1G67020, SCRL23, AT2G29360, AT2G39790, AT4G32785, GSTU24, FBA8, GRF8, PIP5K6,
XIJ, FH3, AT1G30660, AT5G03620, LTL1, ABCG16, SHV2, MIR868, TES, PPa3, AT1G55660, WVD2, GEX1, AT3G45070, AT3G05741, AT1G15590, AT4G10507, HKT1, AT4G22505, AT5G42203, AT3G54520, AT2G26450, MIR172d, AT5G41320, BIM3,
AT1G62160, AT1G51120, AT1G29020, AT5G65660, HEMA3, AT3G13061, eIF6A, AT3G54410, AT4G08351, AT5G04267, TOC64-V, RRP41, AT1G54640, AT3G47080, RHM3, CYL1, AT3G32160, AT5G24070, AT2G44360, JAC1, UGT73D1, PSKR2, AT3G26880, AT2G30840, PPR336,
AT2G39320, AT3G25572, AT1G16858, AT3G58020, DOR, AT1G65110, AT5G38610, AT1G71940, AT2G43930, ACHT3, AT1G34490, LEA4-5, AT4G29905, AT3G21960, AT1G60240, AT5G63690, AT2G31862, AT2G19700, RING1, AT5G08270, AT3G59620, AT3G61300, AT1G55690, AT3G58420, AT5G39010,
AT1G48400, AT4G38552, AT2G32500, AT5G51360, sks8, AT5G22730, AT2G35470, TBL43, AT5G46013, AT5G44550, AT3G49440, AT4G17713, EXPB2, MAP65-2, EMB2271, HSP70, PRK5, AT1G07120, AT5G51250, QWRF4, EM1, E13L3, ROPGEF9, AT5G18661, AT5G48510,
AT4G10820, AT1G02740, AT1G34570, CRK36, AT5G24940, AT1G71530, AT3G58220, AT3G46080, AT5G54550, MO1, AT3G23680, PHE1, AT3G16851, sks10, AT4G25800, AT1G03440, AT5G61050, AT5G25840, GAUT2, LBD41, AT5G14602, RHS14, ABCG31, AT5G26100, AT1G80150,
AT2G03010, AT1G61610, AT5G08250, AT4G01985, AT2G21220, AT1G76550, ABO6, AT3G20200, AT1G50690, SIP1, EYE, AT5G55060, AT1G60913, AT3G17626, AT4G17700, AT2G27505, AT2G23890, SRO2, AT5G64190, DGS1, AT2G21195, Tic20-IV, AT3G46050, RR17, ATNTH1,
AT5G42850, AT2G32380, AT4G19820, TPPG, AGL30, EXO70H3, AT4G25090, CRL1, LAC5, AT4G16680, BCAT-1, AT1G68420, AT3G46901, CRK23, CDKC;1, EXPA11, AT2G31100, AT1G34420, PMH1, ABCB11, AT2G02440, AT5G52330, AT5G57510, AT1G20170, XTH3,
LBD31, AT3G21080, AT3G62850, NAC006, CLPB4, AT5G54240, AT5G05910, ATL1F, AT1G14688, AOC1, AT5G37220, AT2G32870, AT3G53294, PANC, AT1G49390, SRP3, AT2G34030, AT5G46530, G18F, AT3G06090, AT3G05160, RPD1, AT5G07090, AT1G63340, GATB,
AT1G69860, AT1G10090, AT4G39745, MKK8, AT2G07213, AT5G52490, AT1G44180, CRK8, AT1G44080, AT5G57570, AT2G45406, AT1G20760, SAG29, AT1G59453, MGE1, AT1G62820, AT4G33467, AT1G30680, CYP96A8, AT1G11684, AT2G24545, AT3G58400, AT2G44400, AT2G47890, AT1G27890,
CYP86C2, AT4G12940, AT1G64625, AT2G04050, PKS2, CRD1, RPT5B, MGD1, AT4G04404, AT2G42360, FKBP13, AT4G05540, AT2G03130, AT3G27865, AT5G18920, DAZ2, AT2G15670, AT3G24210, AT1G50070, AT1G46984, AT5G03030, AT3G56410, AT4G14251, AT1G03660, AT1G24030,
AGL51, SKIP5, AT1G16770, AT3G53040, SmD3, CDG1, VDAC3, CSLB02, ACOS5, AT3G04660, AT5G46490, AT1G08790, AT5G52552, YUC8, NAC044, AT1G18900, AT3G21680, UBC29, AT5G54560, AT1G60380, EMB3006, TPX2, AT5G24080, AT2G44600, AT4G32510,
AT1G63110, PREP1, PRA1.A3, AT2G43480, AT3G04150, AT1G66460, AT1G53625, IDL2, TPR13, AT5G40690, AT3G25240, AT1G67520, AT3G26050, AT5G38270, AT3G02100, mtHsc70-1, AT5G24880, AT5G53680, AT5G02385, OFP8, SMP1, AT5G51260, AT5G64830, AT5G59450, AT5G18090,
SAUR15, BZIP24, AT5G17970, AT2G27700, AT1G55040, EMB1270, AT2G24410, AT2G30660, PTEN1, ALDH3H1, AT1G29370, AT1G20180, AT3G03270, MYB49, AT1G10790, AT5G48205, AT1G32920, AT5G40470, UBP11, AT5G22870, NDB4, GLP4, AT4G13680, AT1G69480, AT3G21790,
AT3G09510, AT5G42290, AT4G37030, AT2G23060, AT5G10340, AT1G19040, AT1G13485, hemf2, ECA3, AT3G28190, AT3G31068, FIP2, AT5G26114, AT5G59670, EXO70D1, AT5G16090, emb1417, ML3, AT1G65000, AT1G65160, AT2G15640, AT3G18120, AT1G53705, AT2G35480, PDK1,
AT3G51325, AT2G19890, CID12, AT3G20850, AT3G60960, RPL24A, AT2G11778, ZAT11, AT3G10760, AT3G15111, AT5G54062, AT1G51840, AT3G02670, AT5G42092, IRX9, AT1G77150, MYB64, XGD1, AT1G42980, AT5G03550, NTRB, OFP4, AT1G29700, AT3G44810, AT4G10480,
AT5G14730, AT5G66052, AT3G11395, AT5G49350, AT5G58210, AT1G52220, ACT9, AT2G32130, HVA22B, AT1G12250, AT4G16930, AT1G29380, AT1G28590, SDR4, CBL7, LETM1, AT2G35900, AT1G30350, AT4G26483, SYP112, smB, AT5G52930, AT5G62065, AT5G62580, UBC30,
AT3G19235, AT5G06930, AT1G11930, ASP2, AT4G27660, AT5G60570, AT1G16860, ABCG2, NSH3, AT5G54930, AT3G07115, AT2G44320, AT3G25577, AT2G23390, AT3G47610, HCC2, AT4G14225, AT1G26680, AT3G57960, AT2G43630, AT1G62690, AT2G41910, DREB19, TPK4, CHX20,
EBS3, AT4G31070, AT1G05700, AT5G55150, SK13, PHB7, WHY1, AT2G46490, AT1G62310, AT1G33925, AT2G39782, AT2G31141, AT1G74750, CA2, CRF3, Nek7, AOX1B, AT2G22360, MIR859, AT5G55055, AT1G30755, AT3G14970, AT3G23570, AT5G40070, AT2G18190,
AT1G29100, MOB1-like, BOR5, AT4G28300, AT1G76892, AT4G20210, AT3G30805, AT3G08600, AT4G15040, AT4G08895, AT4G08555, AT1G07190, AT4G30872, AT5G16900, AT3G58210, NDB3, RLM3, MAP2B, OVA5, AT5G03580, AT4G00232, AT3G29431, AT1G11240, AT4G24310, AT2G29820,
FAB1B, AT1G57630, AT1G48953, AT4G11680, AT2G44710, AT5G46780, AL7, PP2-B5, AT2G44580, AT4G29560, AT2G11620, AT5G57960, GSTU2, UMAMIT20, AT3G25573, ADF5, AT3G57360, AT1G29570, AT1G09400, AT1G53550, ABCG20, AT4G09100, AT1G27050, PMS1, AT2G33585,
DLAH, PDLP7, AT5G10660, AT5G27140, AT4G36580, AT5G24010, AT1G63105, AGP13, PERK5, AT3G01202, AT1G28610, AT3G28570, AT3G21781, AT5G02180, AT3G13432, PCB2, AT4G01810, AT2G32020, AT4G24910, AT2G27410, AT3G52320, AT3G06220, XTH19, AT5G25102, GAD5,
WRKY20, AT1G18960, SEC1B, AT2G23400, AT1G58037, NDB2, AT4G17670, AT3G26990, ABCA11, AT1G17310, AT4G13840, WRKY35, CYP96A5, AT4G24300, HIR2, AT2G40710, AT1G02750, AT4G05380, FBA6, AT1G61400, AOX1A, MIR172b, AT5G54370, AT3G58270, AT3G17845,
CRK16, AT2G29250, AT4G24170, AT5G49138, GIP2, GSTU7, SYP131, AT1G05990, AT1G72790, SDG35, AT3G45710, AT2G31035, AT5G02140, AT3G05350, AT4G03290, PUM19, AT4G19770, AT4G12190, RTFL9, AT3G17620, AT2G41445, AT1G67130, AT3G16880, PGM3, SUC9,
AT3G10930, AT4G09950, AT4G38840, FBW2, FLA21, AT2G29930, AT4G37409, CIPK19, AT2G19530, PARP1, AT2G15695, AT5G12100, AT1G69790, AT5G25320, AT1G26800, AT3G07820, AT1G45100, AT5G35631, MIR774a, SCL21, AT5G62300, AT4G39670, AT5G57760, AT3G13062, AT1G46912,
AT5G05230, LOS2, INP1, AT5G66150, AT2G40910, AT4G15420, NMT1, AT1G66220, AT5G14495, AT1G26797, AT1G09370, AT3G09330, CYP72A15, AT2G01554, NAP1;4, AT4G33070, AGC2-1, ECT8, AT1G64680, AT1G70550, AT1G31550, SUC1, AT3G58340, CYCA3;3, ENODL9,
AT4G08360, NPC4, AT3G45320, AT4G22758, HEMB1, AT4G38560, AT1G33420, CIPK17, AT1G01170, CYP89A2, AT5G03452, AT1G64330, TBL19, AT1G53030, CAX6, ATL6, AT1G48970, RKD4, AT1G17910, AT3G12955, AT4G01270, AT1G64020, SIS3, AT3G57800, AT5G51530,
PSF2, AT1G67855, AT3G11280, AT1G61095, AT2G17670, FT1, CPK17, AT1G05330, AT3G53490, AT2G29790, AT5G37540, AT4G05494, MIF3, BZIP60, AT4G05240, AT1G21528, SWI1, DEG3, AT2G37070, YSL2, AT3G52330, AT1G21470, AT5G60520, AT4G35589, AT3G12850,
AT1G31370, AT1G23530, AT2G43620, AT1G66130, AT5G24040, AT1G01390, AT3G23270, AT4G32060, AT4G02930, AT3G22850, AT1G43010, SUS1, AT1G24575, DRH1, AT5G53700, AT2G44070, RKD5, AT1G32710, AT5G18910, TIM50, AT2G20380, AT4G31398, AIRP2, FAD5, UF3GT,
ILL5, DBE1, TRP1, AT1G65130, MEF22, SUC8, CAM3, SAL2, AT5G38905, AT3G44780, AT2G38823, AT4G28430, PRXIIF, TRXF2, AT2G30160, AT2G33300, AT1G55210, AT1G57565, ERD7, TIM17-1, AT4G21260, AT5G65130, UGT76C1, AT4G10430, AT2G16450,
AT3G51190, AT5G48690, AT4G23360, AT4G01640, NAC088, AT1G66910, AT1G49900, AT1G27260, EXPA10, AT2G20720, ABCA12, AT4G17780, AT1G65150, PHB4, MIR846, SPPL5, AT3G15770, AT3G26140, AT3G13882, CSLB01, AT3G43623, CYP94D1, CYP94B1, AT1G34050, OASC,
AO1, AT1G05510, WRKY25, AT4G09130, ARI10, AT1G67000, AT2G42450, AT5G33421, AT5G14990, CRF8, BSK6, DRP3A, AT4G30910, RMR1, AT1G22510, LCR81, AT5G53240, STN1, ATGSTF13, AT1G70820, SPL5, AT1G19690, CRK13, SK6, AT3G63360,
MYB119, AT1G66810, CPK14, ABCG28, AT5G01010, AT1G26420, PSAH2, AT1G60070, AT4G18920, HB1, AT3G24580, PI4K GAMMA 1, AT4G03630, AT1G29290, AT1G77570, AT4G38780, AT3G01190, AT3G03680, AT5G44590, AT1G21990, AT3G20220, AT3G53550, AT5G54320, AT5G46680, AT1G11860,
RABB1a, AT4G12731, AT4G16355, AT5G48060, AT4G12735, AT5G61800, RLP7, AT2G28970, AT3G50674, AT1G52550, AT2G36571, AT1G02540, AT1G66940, AT2G43261, IAA33, AT1G65140, SLK2, AT1G22080, AT3G13335, CHX3, AT3G15040, RIC5, AT1G69572, AT5G41765, AT4G21010,
TET2, THH1, AT5G35660, ABCA8, iPGAM2, AT4G01023, AT2G29220, AT3G20510, AT5G42410, AT1G73780, STP6, AT5G35950, LAC17, AT1G48510, PHOT1, AT5G15110, AT1G67856, IAA5, AT5G16420, AT2G24390, AT1G24430, AT3G13230, CML30, CRR28, AT5G28320,
G3Pp2, AT4G14270, PTAC16, AT1G69630, AT3G09540, AT1G28000, AT4G34380, AT2G34890, AT4G39300, AT4G30040, AT1G52430, SDN2, AGL52, AT4G02170, AT5G52780, AT5G57080, EXPA17, AT1G64107, FLS5, AT2G47530, AT2G17845, EDA12, AT3G54290, AT1G01180, AT3G17530,
AT3G61720, AT1G64010, AT5G01070, PPa5, AT1G10800, AT2G43890, AT5G26260, AT4G09120, AT3G04200, TIL, HAC2, AT5G01150, AT3G18880, AT1G17620, AT5G54100, AT1G56620, AT5G07910, AT3G56540, AT5G07610, AT1G26410, AT1G23450, AT1G80930, AT3G58820, CDC25, AT3G18180,
AT3G57072, PARC6, ARI12, AT1G20520, AHL1, BGAL9, AT4G12065, AT2G47895, CYP86C1, SAMBA, AT5G24650, AT3G18680, AT2G16300, AT3G45730, AT3G49400, CPK22, AT3G45965, AT5G54130, bZIP, RKD2, AT5G29210, DAU1, CUL1, AT3G21120, AT1G23710,
UGT74B1, AT1G49110, AT5G62865, AT3G45740, AT3G12775, AT3G12860, ABC4, GNA1, AT5G39390, AT1G13920, AT1G70420, FAR8, AT4G33900, AT1G24210, ROC4, AT3G49970, AT2G46995, AT1G02570, AT1G58170, AT4G08740, COBL1, AT5G51470, AT4G02870, GAPC1, XYLT,
AT1G06148, FLA11, AT2G42980, AT1G64050, cPT9, AT5G14020, NAC023, GTG1, RGF9, AT3G11560, UGE3, PUM23, AT5G11412, AT3G18670, AT3G58360, EMB2423, GAE2, AT1G47885, AT5G57970, AT5G04550, GEK1, CYP89A7, AT3G27030, PRMT10, AT3G43580,
AT4G29120, TAPX, AT2G41730, MYB39, AT1G27270, AT4G09970, AT3G20650, AT4G14260, AT5G20660, AT5G65120, CYP718, AT3G30705, AT2G44090, AT5G52480, AT5G38490, AT2G21210, AT4G17260, AT5G60060, PERK12, AT1G12850, AT2G02410, GATA23, MC5, HDG7, ZR3,
AT1G22290, AT5G22190, AT5G07600, AT1G18265, AT4G00165, AT1G04090, ALA2, AT3G19300, OFP17, VDD, AT4G13440, AT3G52490, AT4G39672, AT1G13480, AT5G54540, AT4G36230, IRE, AT2G14800, AT1G61880, AT5G11410, PAH2, AT5G10730, AT5G58412, AT4G32790, AT4G25290,
AT5G37160, UMAMIT43-psi, AT4G26180, AT1G77750, OPT5, CYP71B38, AT1G16905, AT2G39650, AT3G11640, AT1G26350, AT4G18100, AT1G80940, AFP2, AT4G35655, AT1G02550, AT2G34380, AT1G74870, MYB16, AT1G24267, DL1D, BGLU5, AT2G27710, AT3G22010, AT3G29720, AT3G62270,
AT1G77932, ABCC3, AT1G74820, PGA4, AT2G47010, LIN2, AT2G32050, AT2G20970, NTL, AT3G46600, AT5G21080, CP12-3, LOG2, AT5G52940, AT5G41401, AT5G43460, AT3G50751, AT3G15290, SRO5, AT1G32030, IDL1, AT2G19710, AT2G30942, AT3G54530, PD1,
AT3G05193, HRGP1, AT3G04170, AT3G28580, AT2G24255, NDA1, AT4G25740, AT4G19980, AT2G16510, GA2OX2, AT4G21020, MIR847, UNE17, XIE, ERF71, CEN2, ADH1, AT3G44510, PERK11, NAC010, AT1G20680, AT4G39290, AT2G05430, AT3G23390, PYL7,
AT2G32820, AT1G44130, RHL41, AT3G12540, AT3G25460, JAL31, AT4G18080, AT1G10810, RUG3, AT1G65486, AT5G42053, RLP47, AT2G18193, AT4G08485, GAD, AT1G62935, AT1G50930, GSTU9, AT1G14060, AT4G08730, bZIP52, AT5G13140, AT4G07932, UGT73C6, AT5G51440,
AT1G48010, AT3G25570, AT5G28000, MAP1D, AT1G14315, AT2G31410, SK19, AT2G29300, AT2G05580, RUXF, SK10, AT3G55550, ABCA3, AT2G17740, PP2-A2, AIP3, AT3G13800, AT3G27150, RSH4, AT5G61090, AT3G29300, AT3G45470, AT1G77480, AT4G30030, TPI,
AT2G42470, bZIP42, AT3G45310, AT1G23520, AT3G11350, NAP7, AT1G49405, ABCI9, FAD3, AT5G52880, RTM2, AT5G55840, AT1G09410, AT4G00234, EMB2217, AT2G24420, AT3G06780, AT5G64500, AT5G53810, AT1G01630, RFC1, AT5G24000, AGL78, AT2G07362, AT1G23940,
AT2G15325, AT1G72760, ACX2, AT2G34610, AT3G13900, AT3G19610, ACS11, Iqd4, KT1, AT1G50680, UGT71C4, GER1, PRN, MOL1, AT4G30310, AT5G11130, AT4G04690, AT5G03810, AT3G17265, AT1G12460, AT2G34540, ENODL20, AT5G27310, AT2G24370, bZIP75,
AT1G09170, AT3G47660, GSTF14, AT5G16930, AT5G11350, AT1G49870, AT2G43880, C2, AT2G39855, emb2731, AT5G24879, AT4G32030, SPP2, RLP55, AT1G24068, AT3G03510, emb1381, BUB3.2, AT5G51340, AT5G33370, UBQ12, FAC1, AT3G25470, Phox1, AT3G05327,
AT2G21640, AT5G56820, AT2G41415, RPB5E, CSLG1, AT4G33640, GSTF12, AT5G26300, AT1G52910, AT1G23510, AT1G61150, ML4, AT1G13200, AT5G13210, bZIP43, AT2G20805, AT5G25430, AT2G35430, AT4G31615, AT3G25090, AT5G20440, AT2G21980, AT1G49730, AT5G36190, AT3G46260,
AT2G29040, AT3G43850, AT1G20670, AT5G37320, AT3G61950, AT1G17960, AT3G58150, AT4G29030, AT1G75720, AT5G11027, AT3G13500, AT3G30840, AT3G53980, CPK20, NOV, AT3G28610, AT2G33200, RALFL20, SRP2, AT1G58120, CRF6, STP11, ATG8E, COBL11, AT1G27000,
AT4G11700, AT5G54450, AT2G19893, AT5G03500, AT3G28510, AT5G04000, HSBP, AT1G69550, TMK1, AT2G38420, AT5G37140, BCS1, FUT10, AT3G46890, TUA5, AT1G66920, CYP71B3, UGD2, ZCF37, AT3G47180, AT1G62150, AT5G55980, GLP10, SK21, AT2G18860,
AT1G43600, AT2G03565, AT5G60080, AT3G45500, AT2G30850, ST4C, AT5G11830, AT4G38781, AT1G80230, AT3G56740, AT4G11690, AT3G48790, AT5G56770, ABCG26, AT1G64600, TRFL4, AT2G31345, AT1G20920, UGT85A1, SBT3.5, AT1G72350, LCR38, AT3G23685, p24beta2, BCAT-2,
SOT12, AT5G42490, AT1G60750, AT5G52420, AT1G66930, AT3G13600, AT2G41473, RLP30, AT4G04090, PAB1, PDLP8, AT1G31520, AT1G60300, AT1G53815, AT2G30540, AT1G18470, GPAT2, AT3G24570, CKS, AT3G29830, AT3G49725, AT2G05600, AT5G17830, AT5G41774, HCD1,
ANNAT4, TUB3, GNL2, AT1G09710, AT4G04980, AT1G66820, AT2G31460, AT1G63350, AT2G16360, ANAC087, AT4G38790, SPL4, AT3G06640, TIM, FRS5, A/N-InvC, KEA1, AT2G04070, AT5G41780, CBL3, AT5G11990, AT2G36940, AT5G52550, AT4G29970, LGT5,
AT2G46170, BGLU24, LHB1B1, SPT1, AT3G51320, AT1G80470, BIN4, AT3G01270, AT1G32910, AT4G27585, AT4G16230, AT5G18850, AT1G73340, AT4G28460, AT1G26650, AT2G45720, AT1G26430, NAC13, AT1G53820, AT1G29465, AT5G53635, AT1G52300, AT5G46105, AT4G12930, AT1G33470,
AT1G30757, AT3G60110, AT3G48020, MTM1, AT5G52270, AT5G53230, AT1G57690, AT5G53592, AT5G25470, MIR842, GA2OX8, AT2G36920, scpl28, ENODL1, AT5G03930, NHL25, AT3G02590, HYL1, AT3G25960, AT1G26970, AT4G02230, AT4G11770, EMF1, PKS1, MIR830,
CNGC16, RLP24, ABCB21, AT2G03460, ENA, SPT, AT3G60410, AT5G55330, XTH13, AT2G44390, AtIPCS3, EMB1030, AT5G57070, CPK25, NDP1, SHM4, AT1G77830, AT1G06923, AT1G55760, AT1G58602, PDE247, BHLH101, ChiC, AT3G05170, AT5G06790,
AT5G05480, AT2G31710, AT3G45540, CAP1, AT3G11415, AT5G51540, AT5G06755, ERL1, AT5G54010, AT5G59110, AT4G35220, AT4G10010, SRF4, AT3G11310, AT2G36430, AT4G03620, AT1G55240, AT5G39230, AT3G19790, AT1G20750, RCD1, AT4G35030, AT4G08450, AT2G37470, AT5G15390,
APX3, SRO3, MAN6, VDAC1, MLP28, AT1G06135, AT1G50220, AT4G39840, WRR4, GLYI8, AT4G36420, AT5G13350, AT1G30910, AT2G32600, ATL63, AT5G56570, XTH21, RBL4, AT3G21310, AT2G38790, AT1G11030, AT1G35330, EIF2 ALPHA, AT2G36580, HIPP25,
ABCC10, AT5G55270, ANX2, AT3G07830, AT2G01300, AT4G33970, AT5G04310, PAP28, NRPE5, AT3G16510, CRK1, AT3G21338, GPX2, TET14, AGL56, AT3G62630, AT1G53180, AT5G24640, AT3G27900, RLP36, AT1G77840, AT2G24380, AT5G35640, ACS2, AT1G68410,
DBR1, AT1G24580, ECA2, AT4G26480, MUB6, ATAF2, ABCC15, AT2G38150, AT2G03230, AT5G43450, AT5G66480, AT1G78750

Regulon: NAC13 binding targets
Family: NAC
Product: NAC domain protein 13
GEO sample: GSM1925539
